Organism: Mus musculus
Source: SMPDB, Enrichment Map gene sets
Note: members projected from human orthologs

Genes (8):
Gch1 Spr Cbr1 Gchfr Dhfr Akr1b1 Qdpr Pts

Pathway: Hyperphenylalaninemia Due to Guanosine Triphosphate Cyclohydrolase Deficiency
Identifier: SMP0000487
